# lysophospholipid transport

Organism: Xenopus laevis
Source: Gene Ontology annotations
Aspect: biological process
Evidence codes: IEA electronic annotation

The directed movement of phospholipids into, out of or within a cell, or between cells, by means of some agent such as a transporter or pore. A lysophospholipid is a phospholipid that lacks one of its fatty acyl chains; it is an intermediate formed during digestion of dietary and biliary phospholipids.

Genes annotated directly (3):
- mfsd2a.L (major facilitator superfamily domain containing 2A L homeolog): acts upstream of or within, IEA
- mfsd2a.S (major facilitator superfamily domain containing 2A S homeolog): acts upstream of or within, IEA
- mfsd2b.L (major facilitator superfamily domain-containing protein 2b L homeolog): acts upstream of or within, IEA

Identifier: GO:0051977
Parent terms: is a phospholipid transport; is a carbohydrate derivative transport
